# outflow tract septum morphogenesis

Organism: Homo sapiens
Source: Harmonizome dataset GO Biological Process Annotations 2025
Set type: biological process
Association: gene-biological process associations from curated gene annotations
Measurement: association by literature curation

The process in which the anatomical structures of the outflow tract septum are generated and organized. The outflow tract septum is a partition in the outflow tract. (Gene Ontology, GO_0003148)

Genes (25):
- BMP4 (bone morphogenetic protein 4)
- FGF8 (fibroblast growth factor 8)
- TGFBR2 (transforming growth factor beta receptor 2)
- LRP2 (LDL receptor related protein 2)
- ACVR1 (activin A receptor type 1)
- ROBO2 (roundabout guidance receptor 2)
- SEMA3C (semaphorin 3C)
- ROBO1 (roundabout guidance receptor 1)
- PARVA (parvin alpha)
- FGFR2 (fibroblast growth factor receptor 2)
- ZFPM2 (zinc finger protein, FOG family member 2)
- NKX2-5 (NK2 homeobox 5)
- ISL1 (ISL LIM homeobox 1)
- TBX2 (T-box transcription factor 2)
- TBX1 (T-box transcription factor 1)
- TGFB2 (transforming growth factor beta 2)
- NRP2 (neuropilin 2)
- GATA6 (GATA binding protein 6)
- BMPR2 (bone morphogenetic protein receptor type 2)
- SMAD4 (SMAD family member 4)
- BMPR1A (bone morphogenetic protein receptor type 1A)
- ENG (endoglin)
- TBX20 (T-box transcription factor 20)
- SMAD6 (SMAD family member 6)
- NRP1 (neuropilin 1)

Link: http://amigo.geneontology.org/amigo/term/GO:0003148
